Organism: Homo sapiens
Source: GenCC gene-disease validity submissions

Genes (1):
- AARS1 (alanyl-tRNA synthetase 1): definitive (autosomal dominant, ClinGen) PMID:20045102 PMID:22009580; strong (autosomal dominant, Labcorp Genetics (formerly Invitae)) PMID:9736622 PMID:20045102; supportive (autosomal dominant, Orphanet) PMID:20301462; strong (autosomal dominant, PanelApp Australia) PMID:20045102 PMID:22009580

Disease: Charcot-Marie-Tooth disease axonal type 2N
Identifier: MONDO:0013212
